# septin ring

Organism: Candida parapsilosis CDC317
Source: Gene Ontology annotations
Aspect: cellular component
Evidence codes: IEA electronic annotation

A tight ring-shaped structure that forms in the division plane at the site of cytokinesis; composed of members of the conserved family of filament-forming proteins called septins as well as septin-associated proteins. This type of septin structure is observed at the bud neck of budding fungal cells, at the site of cell division in animal cells, at the junction between the mother cell and a pseudohyphal projection, and also within hyphae of filamentous fungi at sites where a septum will form.

Genes annotated directly (1):
- CDC12 (septin): located in, IEA

Further genes annotated to more specific terms (4):
CDC3, SEP7, MYO1, CDC10

Identifier: GO:0005940
Parent terms: is a septin cytoskeleton; part of cytoskeleton; part of cell cortex
Child terms with annotated genes: prospore septin ring (1); mating projection septin ring (1); medial cortex septin ring (5)
